# NRF1 (nuclear respiratory factor 1) (part 6 of 6)

Organism: Homo sapiens
Source: UniBind robust binding sites
Method: ChIP-seq peaks with a well-placed motif match, within 1000 bases of a transcription start site; from most of the collection's experiments

Genes with a site, most supported first, continued:
ENSG00000227236, LGALS8, LGALS8-AS1, MTR, FMN2, RGS7, LOC124904601, AL359764.2, AKT3, KIF26B, SH3BP5L, MIR3124, TUBB8, NET1, ENSG00000291288, ENSG00000230121, ENSG00000280086, USP6NL, USP6NL-AS1, ENSG00000289395, PRPF18, ACBD7, C1QL3, AL353576.1, ST8SIA6,
ENSG00000239539, PTF1A, C10orf67, C10orf67-AS1, KIAA1217, GPR158, MPP7, ENSG00000282996, ZEB1, NRP1, CUL2, GJD4-AS1, FZD8, ZNF37A, ENSG00000283930, ENSG00000259869, CXCL12, TMEM72, DEPP1, ENSG00000278531, ALOX5, GPRIN2, BMS1P1, FRMPD2, TMEM273,
CHAT, ASAH2B, AL589794.2, DKK1, PRKG1-AS1, AL592430.2, STOX1, TSPAN15, MACROH2A2, EIF4EBP2, PALD1, CHCHD1, ENSG00000288823, PLAU, KCNMA1, POLR3A, AL583852.1, ZMIZ1, ADIRF, ENSG00000272734, AL136982.7, MARCHF5, ENSG00000285846, MYOF, RBP4,
ENSG00000234026, PDLIM1, CCNJ, TLL2, LOC112268065, ANKRD2, GOLGA7B, GOLGA7B-DT, HPS1, HPS1-AS1, ENSG00000289758, HIF1AN, LBX1, POLL, DPCD, FBXW4, AC010789.2, FGF8, NFKB2, CALHM1, NEURL1, SH3PXD2A, GSTO1, SHOC2, BBIP1,
ENSG00000233547, AFAP1L2, MIR3663HG, PDZD8, DENND10, MIR4681, ENSG00000282413, AC063960.1, HTRA1, ENSG00000285955, CHST15, AL445237.1, MMP21, ADAM12, DOCK1, INSYN2A, PTPRE, EBF3, DPYSL4, KNDC1, FUOM, AL161645.1, CIMAP1A, PHRF1, EPS8L2,
IFITM10, IGF2, SLC67A1-AS, NAP1L4, OSBPL5, ART5, NUP98, PGAP2, RRM1, TRIM34, LOC101927825, CAVIN3, SCUBE2, ENSG00000254554, EIF4G2, LOC101928053, RASSF10, ENSG00000254670, PLEKHA7, ENSG00000290957, OTOG, MYOD1, SERGEF, LDHC, GAS2,
CSTF3, CSTF3-DT, KIAA1549L, PDHX, APIP, CD44, CD44-DT, RAG1, TRAF6, ENSG00000280331, PRDM11, LINC02716, CRY2, MAPK8IP1, PHF21A, MDK, ATG13, HARBI1, F2, ARFGAP2, NR1H3, ACP2, PSMC3, KBTBD4, NDUFS3,
C1QTNF4, OR5M9, RTN4RL2, AP002893.1, SERPING1, YPEL4, ENSG00000280010, GLYAT, LOC100422398, GLYATL1-AS1, MRPL16, RAB3IL1, BEST1, FTH1, ENSG00000279491, MTA2, TMEM223, MIR6514, LGALS12, BAD, KCNK4, KCNK4-CATSPERZ, RPS6KA4, PYGM, MAP4K2,
SAC3D1, CDCA5, ZFPL1, TM7SF2, AP003068.1, ENSG00000278050, ENSG00000278144, SNX32, CST6, RIN1, NPAS4, PELI3, PC, SYT12, GRK2, RAD9A, CORO1B, PITPNM1, NDUFV1, NDUFV1-DT, LRP5, FGF19, ANO1, LAMTOR1, PHOX2A,
P2RY6, POLD3, SPCS2, XRRA1, UVRAG, LINC02757, CLNS1A, TENM4, CREBZF, OR7E2P, MTNR1B, DEUP1, PIWIL4, PIWIL4-AS1, SRSF8, SESN3, FAM76B, CEP57, CFAP300, WTAPP1, RAB39A, CUL5, AP003307.1, BTG4, MIR34C,
MIR34B, LAYN, NCAM1, NCAM1-AS2, ENSG00000256717, ENSG00000279771, ENSG00000246100, ZPR1, FXYD2, AP001267.2, PHLDB1, AP004609.1, MCAM, THY1, NECTIN1-AS1, TRIM29, GRIK4, TBCEL, UBASH3B, CLMP, SPA17, SIAE, NRGN, ROBO3, STT3A,
NAP1L1P1, KIRREL3-AS3, ADAMTS8, OPCML, SLC6A12-AS1, B4GALNT3, NINJ2, NINJ2-AS1, AC005414.1, ENSG00000256902, ENSG00000234589, ENSG00000291189, PRMT8, ENSG00000242444, NTF3, ANO2, ACRBP, ZNF384, ENSG00000289303, PIANP, COPS7A, ENSG00000288814, CLSTN3, RBP5, AC018653.3,
AC018653.4, LINC00937, ENSG00000284673, ENSG00000256937, YBX3, ENSG00000255790, IQSEC3P2, LINC01252, RNU7-60P, BORCS5, LOH12CR2, CREBL2, DDX47, GRIN2B, H4C16, H2AJ, ENSG00000289909, PLEKHA5, PDE3A, SPX, BHLHE41, SSPN, AC022509.4, ITPR2, CCDC91,
AC022364.1, AC023511.1, IPO8, AC012673.1, TSPAN11, CNTN1, PDZRN4, DBX2, ENSG00000257319, ARID2, ENSG00000289229, FKBP11, WNT1, LMBR1L, ENSG00000291295, AQP5, LARP4, SMAGP, SCN8A, ANKRD33, KRT7, KRT73-AS1, MAP3K12, HOXC12, HOXC10,
ENSG00000251151, ENSG00000273049, HOXC8, AC012531.1, ITGA7, CD63-AS1, DGKA, RPS26, AC034102.3, ERBB3, BAZ2A, ATP5F1B, SNORD59A, ARHGEF25, B4GALNT1, AGAP2-AS1, CYP27B1, GIHCG, ENSG00000250517, LOC100506911, WIF1, LEMD3, LOC124902953, RPSAP52, TRHDE,
ENSG00000236333, GLIPR1, ENSG00000258091, SLC6A15, TMTC3, CEP290, DUSP6, PLXNC1, PLXNC1-AS1, ENSG00000213250, TMCC3, SNRPF, SNRPF-DT, RN7SKP11, AC007656.2, ENSG00000257920, ANO4, NUP37, PARPBP, NFYB, EID3, C12orf75, NUAK1, WSCD2, TCHP,
ARPC3, VPS29, RAD9B, ENSG00000278993, TCTN1, CUX2, ALDH2, PLBD2, ENSG00000290033, TESC, ENSG00000258285, AC004263.1, RNU4-2, MSI1, ENSG00000239881, RNF10, LOC128071547, ENSG00000279001, P2RX7, ANAPC5, ENSG00000252192, HIP1R, CDK2AP1, KMT5A, AC079949.2,
ADGRD1, MMP17, GALNT9, ENSG00000255916, ZNF268, MPHOSPH8, ZMYM2, LINC01072, ENSG00000279065, LATS2, MIPEPP3, LOC101928764, ATP12A, ATP8A2, CDK8, WASF3, ENSG00000218198, GSX1, LINC00543, UBL3, AL353648.1, ENSG00000237879, RXFP2, CCNA1, SMAD9,
ENSG00000236354, FREM2, SERP2, COG3, ENSG00000176882, KPNA3, AL136301.1, TRIM13, MIR3613, PCDH17, PCDH20, LINC00383, BORA, MZT1, AC001226.1, POGLUT2, BIVM-ERCC5, AL359436.1, AL162497.1, COL4A2, COL4A1, AL353704.2, SOX1-OT, ENSG00000229520, AL139384.2,
ENSG00000289354, F7, KARS1P2, ENSG00000260910, LOC100422528, SSBP3P5, ANG, RNASE4, ENSG00000259171, ENSG00000259068, LOC100421646, REM2, SLC7A8, RNU6-1138P, EFS, THTPA, TM9SF1, ENSG00000288820, MDP1, ENSG00000260669, TINF2, ENSG00000289979, CIDEB, LTB4R, LTB4R2,
AL161663.2, MIR4307HG, ENSG00000286479, BAZ1A, BRMS1L, AL162311.3, SLC25A21, SLC25A21-AS1, SSTR1, LRFN5, MIS18BP1, RPL10L, KLHDC2, MAP4K5, NID2, PTGER2, ENSG00000289424, FERMT2, AL352979.4, TRMT5, SLC38A6, ENSG00000186369, AL390816.2, ENSG00000259093, AKAP5,
ZBTB25, ZBTB1, PLEKHG3, MIR4706, SLC8A3, ENSG00000275630, RGS6, ZFYVE1, RBM25, ENSG00000258813, PAPLN, ACOT2, AC005225.2, MIDEAS-AS1, ZNF410, LTBP2, RPS6KL1, PGF, ENSG00000259687, ESRRB, ENSG00000289347, NRXN3, TSHR, AL049775.3, AL358292.1,
FOXN3, KCNK13, LINC02321, AL135818.3, FBLN5, ATXN3, RIN3, LGMN, ITPK1, PRIMA1, LINC01550, CCNK, HHIPL1, EML1, DLK1, MEG3, MIR370, LINC02314, PPP2R5C, ENSG00000259088, ZNF839, ENSG00000259515, LINC00605, RAP2CP1, EIF5,
ENSG00000291313, PLD4, AHNAK2, CRIP2, TMEM121, IGHV4-30-2, IGHV4-61, ENSG00000276141, ENSG00000290399, ENSG00000260232, GABRB3, OCA2, HERC2, OTUD7A, GREM1, GREM1-AS1, CDIN1, ENSG00000137843, PAK6-AS1, CHST14, LTK, MAPKBP1, PDIA3, CATSPER2P1, ELL3,
SERF2, ENSG00000262560, GATM, AC025580.3, FBN1, FBN1-DT, ATOSA, ENSG00000287500, AC018926.2, CGNL1, ENSG00000259353, ENSG00000259738, RPL21P117, FOXB1, ENSG00000289162, C2CD4B, DAPK2-AS1, PCLAF, ENSG00000259316, SPG21, CILP, RNU5B-1, IGDCC3, DENND4A, MEGF11,
DIS3L, DIS3L-AS1, SKOR1, ITGA11, SPESP1, SPESP1-NOX5, PAQR5, PAQR5-DT, LRRC49, GRAMD2A, LOXL1, STRA6, CYP11A1, ENSG00000261821, CLK3, MIR4513, ISL2, AC027243.1, LOC105370906, ENSG00000279694, CHRNA5, CHRNB4, ANKRD34C, ANKRD34C-AS1, ST20-MTHFS,
ENSG00000259642, ENSG00000288604, RNU6-380P, STARD5, LOC105370921, CPEB1, CPEB1-AS1, HDGFL3, BNC1, ADAMTSL3, NTRK3, HAPLN3, MIR9-3, MIR9-3HG, ARPIN, ARPIN-AP3S2, RCCD1, ENSG00000258384, SLCO3A1, ST8SIA2, FAM174B, ENSG00000258754, ENSG00000258785, LETR1, NR2F2-AS1,
ARRDC4, AC022523.1, FAM169BP, ENSG00000259341, LRRK1, UBE2Q2P13, RHBDF1, HBM, RGS11, AXIN1, PGAP6, RPL23AP5, ENSG00000261691, RHBDL1, PERCC1, TMEM204, IGFALS, RPS2, ENSG00000255198, SNORA78, ZNF598, BRICD5, ENSG00000289222, OR1F1, IFT38,
DNASE1, ENSG00000288935, GLIS2, CDIP1, UBN1, GLYR1, RBFOX1, USP7-AS1, ATF7IP2, TVP23A, ZC3H7A, AC010654.1, SHISA9, MIR193B, LINC02130, RPS15A, TMC5, AC130456.4, GDE1, KNOP1, IQCK, ENSG00000263237, DNAH3, OTOA, RRN3P1,
HS3ST2, LOC107984851, CHP2, ENSG00000279756, LINC01567, TNRC6A, LCMT1, LCMT1-AS1, ENSG00000261045, CLN3, ENSG00000261832, ENSG00000261416, SMG1P5, PYDC1, AC026471.3, ZNF267, ENSG00000259987, ABCC12, LONP2, ENSG00000260347, ENSG00000260031, NKD1, SALL1, LOC105371256, ENSG00000260057,
AC018553.2, IRX3, MT3, ENSG00000260549, ENSG00000291105, MT1E, MT1M, MT1F, NUP93, NUP93-DT, HERPUD1, NLRC5, RSPRY1, PSME3IP1, CIAPIN1, COQ9, ADGRG1, BEAN1, CDH16, CES4A, ENSG00000289415, HSF4, ENSG00000265690, ZDHHC1, AC027682.4,
CARMIL2, AC020978.3, TANGO6, NQO1, NQO1-DT, ENSG00000260537, VAC14, TLE7, AC099508.1, AC099508.2, CHST6, MAF, GAN, ENSG00000289067, SDR42E1, ENSG00000261235, CDH13, OSGIN1, NECAB2, ENSG00000261471, LINC02139, MIR5093, AC018695.6, LINC02135, ENSG00000268754,
FENDRR, FOXC2, ENSG00000260944, FOXL1, ZCCHC14-DT, ZNF469, RNF166, CTU2, ENSG00000224888, ENSG00000287351, VPS9D1-AS1, AC133919.1, LINC02193, AC133919.2, ABR, RTN4RL1, SMTNL2, PITPNM3, SLC13A5, FBXO39, ENSG00000279296, AC040977.1, ALOX12, CLDN7, ENSG00000262302,
TNFSF12, TNFSF12-TNFSF13, TNFSF13, AC016876.3, EIF4A1, SNORA48, ENSG00000264772, ALOX15B, ARHGEF15, CCDC42, NTN1, MGC12916, NCOR1, MPRIP, AC104024.4, FLII, ULK2, AC015726.2, AC068418.1, ENSG00000178130, AC002094.4, RAB34, AC010761.6, AC104564.4, RPS17P3,
ADAP2, AC138207.4, ENSG00000264148, ENSG00000266865, LOC107984974, AC005899.8, AC079336.1, AC079336.4, ENSG00000279781, TMEM98, RFFL, SLFN12L, PEX12, RASL10B, MMP28, PIGW, MYO19, HNF1B, MIR4734, AC006449.6, PIP4K2B, ENSG00000278918, SMARCE1, AC073508.3, ENSG00000289252,
KRT17, ACLY, DNAJC7, DHX58, RAB5C, ENSG00000267261, ENSG00000267658, GHDC, PLEKHH3, AC100793.2, RND2, ENSG00000279602, ENSG00000267166, AC007993.2, G6PC3, HROB, TMUB2, ASB16-AS1, AC003102.1, AC003043.2, FMNL1, ENSG00000267121, SPATA32, ENSG00000267278, ENSG00000267446,
ENSG00000264589, MAPT-IT1, GOSR2, ENSG00000261886, ENSG00000262633, HOXB5, HOXB-AS3, HOXB7, ENSG00000244649, LINC03057, ENSG00000251461, GNGT2, ENSG00000279036, LRRC59, LOC105371824, SCPEP1, LOC124904154, RAD51C, TEX14, IGBP1C, CHCT1, ENSG00000267678, RN7SL448P, ENSG00000289926, AC005901.1,
ENSG00000279713, MARCHF10, MARCHF10-DT, DCAF7, ENSG00000288894, AXIN2, CEP112, AC006947.1, PRKAR1A, SOX9-AS1, SOX9, SLC39A11, SDK2, GRIN2C, HID1, MRPS7, GGA3, FBF1, GALR2, RNF157-AS1, RNF157, CYGB, PRCD, LINC00868, AC021683.5,
TMC8, TMEM235, TBC1D16, MIR1250, LMTK1, PVALEF, AC027601.3, ENSG00000263154, LINC03048, AC110285.5, ENSG00000279692, AC110285.4, CCDC57, AC132872.2, METRNL, MIR4317, LAMA1, GACAT2, APCDD1, ENSG00000264714, CIDEA, LDLRAD4, LDLRAD4-AS3, CYP4F35P, LOC124900410,
GREB1L-AS1, AC106037.3, TTC39C, TTC39C-AS1, CCDC178, MOCOS, COSMOC, FHOD3, LOC105372068, LINC01902, ARK2N, ZBTB7C, ENSG00000267764, CCDC68, TCF4, WDR7, ENSG00000267146, ATP8B1, LOC105372143, GRP, RAX, CCBE1, AC010776.2, RNF152, SERPINB13,
CDH7, NETO1, ENSG00000263958, ZNF407, ZNF407-AS1, AC015819.5, ZNF516-AS1, PARD6G-AS1, C2CD4C, ENSG00000267530, LOC101928450, KISS1R, CNN2, ENSG00000279488, PLK5, AC027307.1, ONECUT3, BTBD2, ENSG00000275468, MIR4321, GNG7, DIRAS1, AC006538.4, ZNF77, ENSG00000288906,
GNA15, NCLN, SMIM44, GIPC3, TJP3, TIPE1, AC005523.1, KDM4B, TINCR, ALKBH7, SLC25A23, TUBB4A, TRIP10, ZNF557, MBD3L3, ZNF358, EVI5L, AC010336.3, KANK3, ADAMTS10, ZNF121, AC011511.3, ANGPTL8, ELAVL3, ECSIT,
ZNF627, ENSG00000289985, ZNF441, ENSG00000257355, ZNF878, ZNF136, RPL28P5, ZNF44, ZNF442, PPIAP20, MIR5684, GADD45GIP1, PODNL1, DCAF15, IL27RA, AC022098.2, TEKTL1, SYDE1, ENSG00000279198, CPAMD8, ANO8, MPV17L2, CIST1, CRLF1, DDX49,
TMEM161A, GMIP, ZNF85, LOC105372321, ZNF429, ZNF100, ZNF257, LINC01233, TSHZ3, ENSG00000267662, LRP3, ENSG00000277013, ENSG00000289539, LSM14A, WTIP, LINC02965, FXYD3, FXYD5, DMKN, PMIS2, SYNE4, ZNF345, ENSG00000291239, WDR87BP, SPRED3,
CAPN12, AC011455.1, RINL, SIRT2, NFKBIB, GMFG, SAMD4B, AC011445.2, MIR4530, PLEKHG2, DLL3, ENSG00000268797, GSK3A, ENSG00000279539, ENSG00000213904, AC011497.1, AC006213.2, ENSG00000267191, BCAM, TOMM40, ENSG00000267282, MARK4, CKM, KLC3, ERCC1,
MIR3190, MIR3191, BBC3, SLC8A2, LOC105372432, PPP1R15A, BAX, TRPM4, AC011450.1, SNORD32A, PRMT1, ASPDH, KLK4, LINC01872, ENSG00000268595, LIM2, ZNF836, ENSG00000267827, AC010320.1, NLRP12, TSEN34, TTYH1, ENSG00000267110, COX6B2, RPL28,
ENSG00000242411, PEG3, MIMT1, ZIM2, AURKC, ZNF543, ZNF772, ENSG00000268163, ENSG00000268266, TPRG1LP1, ZNF776, ZNF606, ZNF606-AS1, ZSCAN1, A1BG, RNF225, ALLC, AC010729.2, GRASLND, AC104794.3, KLF11, LINC01954, KCNF1, GREB1, MIR4429,
KCNS3, AC098828.2, LDAH, APOB, ENSG00000224361, TP53I3, GAREM2, DRC1, AGBL5-AS1, CAD, FNDC4, CCDC121, GPN1, LINC01460, SPDYA, AC097724.1, TOGARAM2, YPEL5, GALNT14, NLRC4, FEZ2, PRKD3, PRKD3-DT, ATL2, ARHGEF33,
LOC375196, SLC8A1, ENSG00000288992, PKDCC, DYNC2LI1, AC093833.1, AC009236.2, CALM2, ENSG00000273269, FBXO11, GTF2A1L, NRXN1, NRXN1-DT, GPR75, LOC100129434, SANBR, XPO1, PROKR1, ANKRD53, DYSF, ENSG00000289615, EMX1, SFXN5, TET3, DCTN1-AS1,
LOXL3, M1AP, SUCLG1, ENSG00000289076, FOXI3, ANKRD36BP2, ENSG00000291025, LINC03052, ENSG00000291126, DUSP2, AC012307.1, SEMA4C, AFF3, AC092667.1, NPAS2, LINC01159, ROSSALIND, ST6GAL2, MALL, MTLN, TMEM87B, AC093675.1, ENSG00000234997, ENSG00000225398, LINC01191,
DPP10, DPP10-AS1, TMEM185B, LINC01101, TSN, RAB6C, RAB6C-AS1, ARHGEF4, ARHGEF4-AS1, SMIM39, RAB6D, AC073869.5, CCDC74A, GPR39, MAP3K19, THSD7B, NXPH2, QTMAN-AS1, ACVR2A, LYPD6B, RND3, RPRM, GALNT13, AC074099.1, UPP2,
ACVR1, AC013731.1, CCDC148, LY75, LY75-CD302, MIR4785, ENSG00000225813, AC009487.1, AC009487.3, AC062022.2, KCNH7, GRB14, COBLL1, AC019197.1, TTC21B, STK39, NOSTRIN, CERS6-AS1, ENSG00000214369, GORASP2, AC078883.2, ENSG00000289296, AC016737.2, ENSG00000280414, GPR155,
ENSG00000226853, ENSG00000223976, ENSG00000237380, HOXD3, AC009336.1, ENSG00000226363, HOXD1, HAGLR, MIR7704, LINC01116, LINC01117, PRKRA, PJVK, SESTD1, LOC124907913, ITGA4, NAB1, AC006460.2, DNAH7, ANKRD44, ENSG00000225979, TYW5, MAIP1, BZW1, BZW1-AS1,
ALS2, ENSG00000289026, CYP20A1, ENSG00000289294, RAPH1, INO80D, ENSG00000227946, IDH1, ENSG00000237194, ACADL, IGFBP2, ENSG00000233143, DIRC3, CYP27A1, WNT6, CDK5R2, MIR3131, RESP18, ENSG00000232789, RNF228, MOGAT1, SERPINE2, DOCK10, AC010735.2, AGFG1,
MIR5703, TRIP12, FBXO36, SNORC, ENSG00000178836, SH3BP4, ACKR3, LRRFIP1, TWIST2, AGXT, ENSG00000237940, ZCCHC3, RSPO4, TMEM74B, CPXM1, RPS4XP2, SLC23A2, TRMT6, MCM8, ENSG00000286235, BMP2, HSPBAP1P1, SLX4IP, AL050403.2, AL161938.1,
NAA20, INSM1, XRN2, AL117332.1, NKX2-2, ENSG00000289590, PAX1, LOC284788, THBD, CST3, ACSS1, LOC284798, ENSG00000282870, ENSG00000282995, MIR3193, KIF3B, ENSG00000287850, ASXL1, GGT7, MMP24OS, AL035420.1, AL035420.3, RBL1, AL136172.1, MROH8,
RPN2, NNAT, BLCAP, SNHG11, ADIG, ENSG00000289012, DHX35, ENSG00000261431, AL023803.3, AL035665.2, EMILIN3, RIMS4, STK4, STK4-DT, WFDC5, WFDC2, UBE2C, TNNC2, SNX21, CTSA, NEURL2, CDH22, EYA2, ENSG00000289895, ENSG00000228663,
KCNG1, SALL4, TSHZ2, PFDN4, APCDD1L, APCDD1L-DT, STX16, STX16-NPEPL1, GNAS-AS1, ENSG00000275069, AL160410.1, PHACTR3, CDH4, LOC105372710, NTSR1, BHLHE23, FLJ16779, KCNQ2, LOC105372725, STMN3, AL355803.1, IQSEC3P3, LOC102724159, AC079801.1, BTG3-AS1,
MIR155HG, ADAMTS1, ADAMTS5, AF124730.1, OLIG2, OLIG1, AP000282.1, CBR3, AP000696.2, ENSG00000231480, FAM3B, RSPH1, RSPH1-DT, U2AF1, ENSG00000286549, ENSG00000288593, AP001056.1, ENSG00000230061, TSPEAR-AS1, MIR6815, COL6A2, ENSG00000227438, FTCD, ENSG00000283023, ADA2,
AC016026.2, MIR648, ENSG00000270393, UFD1-AS1, C22orf39, TBX1, RPL7AP70, MIR4761, LINC01637, AIFM3, ENSG00000285314, ENSG00000234928, ZNF70, SUSD2, ADORA2A, LRRC75B, TPST2, ENSG00000289489, MN1, CCDC117, GAS2L1, SNORD125, ENSG00000280968, PES1, OSBP2,
TIMP3, Z82198.1, MIR6819, NCF4-AS1, MPST, TST, IL2RB, ENSG00000235237, ENSG00000226233, CDC42EP1, MICALL1, CSNK1E, DMC1, APOBEC3B, MGAT3, RPL7P52, MRTFA, ENSG00000235513, MEI1, NAGA, Z99716.2, PNPLA5, ARHGAP8, FBLN1, ENSG00000182257,
ENSG00000241990, PKDREJ, GRAMD4, TAFA5, AL117328.2, MOV10L1, SELENOO, TRABD-AS1, PLXNB2, ADM2, TYMP, CIMAP1B, AC002056.2, LINC01986, RPS8P6, LINC01266, ENSG00000144455, ARL8B, SRGAP3, SRGAP3-AS4, ENSG00000235338, CAMK1, HRH1, CSTBP1, MKRN2OS,
CCDC174, LINC02011, SH3BP5, SATB1, ENSG00000228956, SGO1, ENSG00000231304, AC099753.1, LRRC3B, AZI2, ZCWPW2, ENSG00000283563, GADL1, CMTM7, MIR548AY, STAC, TRANK1, AC097359.3, GOLGA4-AS1, VILL, PLCD1, SCN5A, ZNF619, CCK, AC018358.1,
ZBTB47, ENSG00000230084, CCDC13, AC006058.3, ZNF35, TMEM42, MIR564, CCRL2, CCR5AS, TREX1, NDUFAF3, MIR191, C3orf62, AMIGO3, INKA1, SEMA3F, HYAL1, ENSG00000235058, LOC101928965, MANF, ENSG00000288988, ITIH4, WNT5A, ERC2, ARHGEF3,
ENSG00000174840, AC092418.2, AC137936.1, DNASE1L3, TAFA4, GPR27, ENSG00000285708, GXYLT2, CNTN3, FAM86DP, LINC02018, VGLL3, PDLIM1P4, FILIP1L, ZBED2, CD200, ZBTB20, AC026341.1, ENSG00000288896, AC092468.1, ARHGAP31-AS1, CFAP91, ENSG00000285585, GPR156, FSTL1,
RABL3, GTF2E1, CASR, SEMA5B, KALRN, SLC12A8, ENSG00000241439, LOC124909425, CHCHD6, MGLL, EEFSEC, CFAP92, JMJD4P1, RAB43, COL6A5, NPHP3, NPHP3-AS1, NPHP3-ACAD11, ENSG00000240006, SOX14, RBP1, CLSTN2, SLC25A36, XRN1, PLSCR2,
ENSG00000243620, WWTR1, LINC01998, P2RY1, SSR3, ENSG00000240875, VEPH1, SHOX2, SCHIP1, IL12A, PDCD10, SERPINI1, TERC, Telomerase-vert, LRRC34, LRRIQ4, ENSG00000240429, MFN1, MTHFD2P7, PEX5L, SOX2, ENSG00000289435, ATP11B, ENSG00000240063, B3GNT5,
ALG3, EEF1AKMT4, EEF1AKMT4-ECE2, CAMK2N2, CHRD, P3H2, P3H2-AS1, LINC02037, FAM43A, LINC01972, LINC01968, ENSG00000224614, SENP5, ENSG00000289446, NCBP2, NCBP2AS2, LOC105374308, AC128709.3, ZNF718, ZNF732, AC092574.2, PIGG, TMEM271, NEUID, SLC26A1,
RNF212, AC092535.4, SPON2, AC147067.1, FGFR3, AL136360.2, MIR4800, SH3BP2, ADD1, OTOP1, WFS1, ENSG00000286176, SORCS2, PSAPL1, AFAP1-AS1, ACOX3, TRMT44, CPZ, HMX1, OR7E83P, BST1, ANAPC4, ENSG00000288940, PCDH7, ENSG00000286596,
LINC02506, ARAP2, ARAP2-AS1, PGCKA1, TBC1D1, UGDH, UGDH-AS1, RNU7-11P, N4BP2, ENSG00000205794, TMEM33, ENSG00000249771, KCTD8, ZAR1, USP46, USP46-DT, SNORA26, DANCR, LOC107986281, MIR4449, AC104066.4, SCFD2, GSX2, KIT, EPHA5,
EPHA5-AS1, PF4V1, EPGN, BTC, ENSG00000249565, RPSAP39, CFAP299, BMP3, PRKG2, SCD5, PLAC8, NKX6-1, WDFY3, WDFY3-AS2, HERC6, GPRIN3, LOC105377329, GRID2, BMPR1B, ENSG00000249599, UNC5C, ENSG00000271474, ENSG00000245322, AF213884.3, DKK2,
COL25A1, COL25A1-DT, PITX2, NDST3, PRDM5, QRFPR, SMIM43, PP12613, BBS7, BBS7-DT, SPRY1, LOC101927259, PCDH10, PCDH10-DT, MGARP, AC112236.2, TBC1D9, ENSG00000273472, ENSG00000249741, ZNF827, EDNRA, NR3C2, PDGFC, ENSG00000250622, GASK1B-AS1,
FSTL5, TMA16, MARCHF1, FAM218A, PALLD, SH3RF1, AADAT, ENSG00000250968, HAND2-AS1, ENSG00000289210, GPM6A, VEGFC, ENSG00000177822, AC108142.1, WWC2-AS1, TRAPPC11, RWDD4, IRF2, IRF2-DT, FAM149A, FRG1, FRG1-DT, ZDHHC11, LOC124901165, ENSG00000289075,
IRX1, UBE2QL1, SEMA5A, SNHG18, RETREG1, RETREG1-AS1, AC022113.1, BASP1, BASP1-AS1, ENSG00000250667, CDH12, CDH6, MIR4279, PRLR, NADK2, SLC1A3, GDNF, ENSG00000248587, ENSG00000251131, CCL28, EMB, PARP8, ENSG00000289056, PELO, ITGA1,
ARL15, ENSG00000288957, ENSG00000248727, MIER3, RNF180, RGS7BP, MARVELD2, ENSG00000247993, ENC1, GCNT4, S100Z, ZBED3, ZBED3-AS1, PDE8B, AC108482.2, ANKRD34B, RASGRF2, ENSG00000251450, ACOT12, MEF2C-AS2, MIR2277, GPR150, RHOBTB3, SLCO4C1, EFNA5,
KCNN2, FEM1C, SEMA6A, SEMA6A-AS2, DTWD2, PRDM6, PRDM6-AS1, LMNB1-DT, C5orf63, ENSG00000279446, MEGF10, MEGF10-DT, FNIP1, ENSG00000273217, ENSG00000279584, P4HA2, PDLIM4, SOWAHA, TCF7, ENSG00000164616, PROB1, CXXC5-AS1, PSD2-AS1, ENSG00000250692, MIR6831,
CD14, IK, NDUFA2, MIR3655, PCDHAC2, AC010223.1, PCDHGA10, NR3C1, PPP2R2B, DPYSL3, ABLIM3, SLC6A7, TCOF1, ENSG00000254333, RBM22, GPX3, FAT2, SAP30L-AS1, HAND1, SOX30, LINC01947, WWC1, PANK3, RNU6-477P, KCNIP1,
FGF18, AC011410.1, NEURL1B, BNIP1, ENSG00000253172, ENSG00000289493, CPEB4, HRH2, KIAA1191, ARL10, SNCB, EIF4E1B, MIR4281, RAB24, PRELID1, LMAN2, ZNF354B, ZFP2, MAML1, RASGEF1C, FLT4, FOXC1, SERPINB9, ENSG00000288840, FAM50B,
PPP1R3G, MAK, AL445430.2, HIVEP1, ENSG00000271888, CAP2, NUP153, ENSG00000272269, ENSG00000218976, ID4, MBOAT1, AL512380.2, CARMIL1, H3C2, ENSG00000234816, H2BC3, H3C3, ENSG00000216331, H4C5, H1-3, BTN3A3, H2BC14, H2AC14, H3C11, NKAPL,
ENSG00000287279, GABBR1, LINC02569, PSORS1C1, MICA, MCCD1, RPL15P4, C6orf47, ENSG00000235663, ENSG00000244255, HSD17B8, PPARD, FANCE, CDKN1A, DINOL, PIM1, MDGA1, C6orf132, TBCC, SRF, DNPH1, DLK2, GTPBP2, LINC01512, SCIRT,
ENSG00000261080, PLA2G7, TNFRSF21, LOC730101, KLHL31, BAG2, ENSG00000226803, ENSG00000220483, LINC00472, ENSG00000229862, COL12A1, SENP6, AL356776.2, SNAP91, RIPPLY2, AL139232.1, MRAP2, NT5E, CNR1, ANKRD6, ENSG00000283010, ENSG00000289501, GRIK2, POPDC3, RNU6-117P,
SOBP, ENSG00000272476, NR2E1, CDC40, LAMA4, ENSG00000236347, CALHM6, RSPH4A, ZUP1, SLC35F1, NKAIN2, RNF217-AS1, RSPO3, AL513524.1, MAP3K5, PEX7, SLC35D3, ARFGEF3, ABRACL, ENSG00000232618, STX11, SASH1, ESR1, SYNE1, LOC115308161,
MIR4466, AL627422.2, SLC22A3, ENSG00000287656, LOC102724087, MPC1, ENSG00000261420, ENSG00000231654, AL354892.2, LINC00574, LOC101929614, AL596442.2, FAM20C, PDGFA-DT, CYP2W1, PSMG3, PSMG3-AS1, ELFN1-AS1, GRIFIN, BRAT1, GNA12, CARD11-AS1, ENSG00000283991, PAPOLB, ENSG00000188365,
AC093620.1, ZNF316, AC073343.2, ENSG00000233108, ARL4A, TSPAN13, TWIST1, AC003986.3, SNHG26, ENSG00000288962, ENSG00000286507, HOXA1, HOTAIRM1, ENSG00000276528, ENSG00000274396, ENSG00000274864, ENSG00000276771, ENSG00000277694, HOXA2, HOXA6, HOXA-AS3, ENSG00000278020, HOXA13, ENSG00000243766, ENSG00000276609,
ENSG00000234336, ENSG00000235669, WIPF3, PDE1C, RP9, BMPER, ENSG00000270889, EEPD1, SFRP4, EPDR1, ENSG00000233854, LOC100422519, ENSG00000233225, LUARIS, BLVRA, AEBP1, MIR4649, CAMK2B, NPC1L1, H2AZ2, ENSG00000290107, C7orf57, COBL, EGFR, EGFR-AS1,
MRPS17, NUPR2, ENSG00000233028, LOC650226, LOC101928401, ENSG00000213650, LOC100130849, ENSG00000231232, ENSG00000237236, AC115220.3, ZNF727, ENSG00000285544, AC073210.3, GUSB, ENSG00000177418, GALNT17, METTL27, ENSG00000277072, ENSG00000289346, ENSG00000290833, RCC1L, ENSG00000289059, FGL2, SEMA3D, GATAD1,
TMBIM7P, AC007566.1, CALCR, TFPI2, ENSG00000234695, GNG11, BHLHA15, BAIAP2L1, NPTX2, ENSG00000288889, PDAP1, BUD31, STAG3, GPC2, GIGYF1, CLDN15, ENSG00000288749, ENSG00000232445, CUX1, ORAI2, AC073517.1, SLC26A5, SLC26A5-AS1, BCAP29, AC004839.2,
MDFIC, TES, ENSG00000279086, KCND2, TMEM229A, AC006148.1, GRM8, AC000123.1, ENSG00000279265, ARF5, LRRC4, ENSG00000292309, AC084864.1, CPA1, ENSG00000277269, MKLN1, MKLN1-AS, PLXNA4, CYREN, AC083862.3, WDR91, CHRM2, RNU6-1272P, ENSG00000103200, DENND2A,
ENSG00000285904, DENND11, EPHB6, TMEM139, TPK1, CNTNAP2, ENSG00000286171, AC073140.2, AC004877.1, RARRES2, LOC128092247, TMUB1, RHEB, AC099552.5, ENSG00000218672, EN2, EN2-DT, SHH, VIPR2, CSMD1, GS1-24F4.2, XKR5, PPP1R3B, MIR124-1HG, MIR124-1,
RNU6-729P, LINC03022, SOX7, SOX7-AS1, ENSG00000284724, ZDHHC2, ENSG00000289145, MTMR7, SLC7A2, MTUS1, MTUS1-DT, AC015468.3, NPM2, HR, HRURF, LOC254896, ENSG00000284956, R3HCC1, NKX3-1, NEFM, AF106564.1, AC107373.2, PNMA2, SCARA3, ELP3,
DUSP4, ENSG00000285601, TTI2, LOC102723701, PLPP5, HTRA4, ADAM5, SFRP1, ENSG00000289514, ENSG00000289275, LOC101929268, AC022915.3, SNTG1, OPRK1, AC022034.4, SOX17, XKR4, FAM110B, AC022182.2, NKAIN3, SRPK2P1, CRH, RRS1, RRS1-DT, ENSG00000285655,
EYA1, MSC, MSC-AS1, KCNB2, ELOC, AC034114.2, ZBTB10, AC009812.1, IMPA1, SNX16, LINC02235, TRIQK, FSBP, GDF6, RPL30, ENSG00000288752, NCALD, UBR5, KLF10, LOC101927245, SLC25A32, DCAF13, RIMS2, ENSG00000253477, ANGPT1,
AC027451.1, CCN3, HAS2-AS1, ZHX2, ENSG00000272384, ZHX1, FER1L6, PCAT2, LYNX1, LYNX1-SLURP2, ZFP41, ENSG00000264668, ENSG00000181135, SACK1H, IQANK1, MIR4664, SCRIB, CYC1, SCX, PPP1R16A, GPT, DOCK8, DOCK8-AS1, ENSG00000224092, VLDLR,
VLDLR-AS1, GLIS3, ENSG00000228322, SLC1A1, ENSG00000289185, FREM1, SNAPC3, BNC2, ENSG00000235108, ELAVL2, AL161628.1, LINGO2, AL162388.2, B4GALT1, B4GALT1-AS1, AQP7, ANKRD18B, IL11RA, PHF24, SIT1, GBA2, RGP1, NPR2, ENSG00000250850, FRG1JP,
ENTREP1, GDA, ZFAND5, ENSG00000288865, CEP78, ENSG00000289440, FRMD3, AL353743.2, KIF27P2, GOLM1, GAS1, GAS1RR, SHC3, ENSG00000278382, AL162585.1, CARD19, LOC101927993, PHF2, BARX1, BARX1-DT, PTPDC1, SLC71A2, AL354861.3, AL133477.2, SLC71A3P,
MIR1302-8, FOXE1, ANP32B, COL15A1, ENSG00000270412, SMC2, AL359182.1, ENSG00000279609, ZNF462, ENSG00000226825, EPB41L4B, PALM2AKAP2, SVEP1, LPAR1, SLC46A2, ZFP37, RNF183, ZNF618, TNFSF15, TNC, PSMD5, GGTA1, DAB2IP, RC3H2, OLFML2A,
RPL35, MVB12B, AL356309.1, LMX1B, LMX1B-DT, ZBTB34, TOR2A, AK1, ST6GALNAC6, ST6GALNAC6-1, AL360268.2, URM1, SPOUT1, ENSG00000234789, LOC128092248, LAMC3, AIF1L, PRRC2B, MED27, GBGT1, ENSG00000285245, ABO, ADAMTSL2, PPP1R26, DIPK1B,
SNHG7, AL807752.5, RNF224, NSMF, MT-ND1, MT-TL1, MT-TV, MT-RNR2, ENSG00000228459, WWC3, FRMPD4, PRPS2, ASB9, ENSG00000289237, RAI2, SH3KBP1, CNKSR2, LOC124905258, KLHL15, NR0B1, TMEM47, FTH1P29, SRPX, LOC124905176, ENSG00000238123,
ENSG00000289570, JADE3, ENSG00000288759, INE1, ENSG00000288053, GPKOW, PRICKLE3, ENSG00000286181, ENSG00000290184, CCNB3, SHROOM4, NUDT10, AL158055.1, AC233976.1, GSPT2, PAGE2, ZXDA, STARD8, EFNB1, GJB1, NHSL2, SLC16A2, DACH2, BEX4, Z69733.1,
TCEAL4, ESX1, NRK, MID2, IRS4, ENSG00000237863, PAK3, ZCCHC12, LINC01285, SOWAHD, LAMP2, CUL4B, LOC105373334, SLC25A14, FIRRE, ENSG00000241418, MBNL3, ENSG00000223749, MIR424, RTL8B, FHL1, SNORD61, AFF2, AC002368.1, MAMLD1,
MTMR1, PASD1, PRRG3, ABCD1, ENSG00000232725, L1CAM, GDI1, PLXNA3, VBP1, ZFY, AC006157.1, GYG2P1, ENSG00000114374, DDX3Y, TXLNGY, BCORP1, KDM5D, KDM5D-DT, EIF1AY, TTTY10
